PMC7822913 F7
Homo sapiens, Enrichr library PFOCR Pathways 2023

Study: PMC7822913
Set type: genes read from a pathway figure of a published paper
Resource: https://pfocr.wikipathways.org/

Genes (9):
- FDPS (farnesyl diphosphate synthase)
- PCSK9 (proprotein convertase subtilisin/kexin type 9)
- LPL (lipoprotein lipase)
- LCAT (lecithin-cholesterol acyltransferase)
- ABCB11 (ATP binding cassette subfamily B member 11)
- ABCB4 (ATP binding cassette subfamily B member 4)
- APOE (apolipoprotein E)
- LSS (lanosterol synthase)
- KLHL27 (kelch like family member 27)
